Tonsil-L2-MBC-like Proli1
Homo sapiens, Enrichr library Azimuth 2023

Set type: marker genes of a cell type
Resource: https://azimuth.hubmapconsortium.org/

Genes (9):
H2AZ1, HMGB1, HMGB2, HMGN2, NUSAP1, PCLAF, PTMA, TUBA1B, TUBB
